Organism: Homo sapiens
Source: GTRD 20.06
Method: at least one ChIP-seq meta-cluster of the factor in the promoter, -1000 to +100 bp from the transcription start site

Bound genes (1356):
AAR2, AARS2, ABCA7, ABCB9, ABHD1, ABHD18, ABITRAM, ABRAXAS1, AC002128.1, AC002310.4, AC002398.1, AC002470.1, AC005332.4, AC005523.1, AC005944.1, AC006483.2, AC007686.3, AC007950.2, AC008622.2, AC008735.2, AC008894.1, AC009088.3, AC009126.1, AC009133.2, AC009133.4,
AC010326.3, AC010327.5, AC010997.5, AC011511.3, AC015795.1, AC016773.1, AC020910.5, AC020922.3, AC044839.3, AC048341.2, AC067930.1, AC068385.1, AC068724.1, AC073314.1, AC084125.1, AC087289.2, AC092720.1, AC093503.1, AC093503.2, AC093512.1, AC098614.1, AC104662.2, AC110769.2, AC114956.3, AC115618.2,
AC118553.1, AC125611.3, AC135178.4, AC145285.3, AC233992.3, AC245884.1, AC245884.9, ACAD10, ACADVL, ACAP2, ACAT2, ACCS, ACIN1, ACOX2, ACOX3, ACTR3, ACTR6, AD000671.3, ADAM9, ADAT1, ADCY9, ADD1, ADIG, ADNP, AFF1,
AGK, AGK-DT, AHCTF1, AIFM1, AIRIM, AKAP8, AKTIP, AL020996.1, AL021878.2, AL109976.1, AL139035.1, AL157786.1, AL158151.3, AL358933.1, AL359878.1, AL391834.2, AL450263.1, AL512274.1, AL512380.2, AL513211.1, AL591845.1, ALDOA, ALDOC, ALG1, ALG5,
ALKBH3, ALKBH5, AMDHD2, AMH, AMN, ANAPC2, ANAPC5, ANKDD1B, ANKRD13D, ANKRD54, ANKZF1, ANTKMT, AP001160.3, AP003119.3, AP1G1, AP2A2, AP2M1, AP3B1, AP3S2, AP4E1, APAF1, APBB2, APEX1, ARFGAP1, ARFGEF2,
ARFRP1, ARHGAP4, ARHGAP44, ARHGAP45, ARHGDIA, ARID1A, ARID1B, ARL2BP, ARL6IP6, ARPC2, ARRDC1-AS1, ARX, ASB16, ASPHD1, ATAD3B, ATAT1, ATF3, ATF7-NPFF, ATF7IP, ATG14, ATG9A, ATMIN, ATN1, ATP2A1, ATP2A1-AS1,
ATP5F1E, ATP8B3, ATPAF1, ATXN10, ATXN2L, ATXN7L3, AVIL, B3GALT4, B3GNT8, B4GALT2, B4GALT7, BAG5, BBS1, BCL9, BCRP8, BGLAP, BICD2, BMI1, BMS1P4, BMS1P4-AGAP5, BNIP3L, BPNT1, BPTF, BRAP, BRCA2,
BRD3OS, BRF2, BSCL2, C11orf71, C15orf40, C1GALT1, C1QBP, C21orf91, C4orf46, C6orf136, C8G, C8orf33, C8orf76, C9orf163, CAAP1, CACNG6, CALM3, CALR, CANX, CAPN12, CAPN15, CAPNS1, CAPS2, CARS2, CASKIN2,
CASP2, CASP6, CASZ1, CCAR2, CCDC66, CCNA2, CCNC, CCND1, CCNDBP1, CCNF, CD151, CD55, CD9, CDC37L1, CDC37L1-DT, CDC42BPB, CDC42EP3, CDC6, CDK11A, CDK6, CDKL3, CDR2, CDR2-DT, CDYL, CDYL-AS1,
CENPA, CENPS, CENPS-CORT, CENPU, CFAP119, CHAC2, CHCHD1, CHD8, CHMP2A, CHMP6, CHRAC1, CIC, CIRBP, CISD1, CITED1, CLASP2, CLDN7, CLK3, CLN3, CLP1, CMTR1, CNIH2, CNIH4, CNOT8, COA5,
COA8, COG7, COMMD2, COMT, COPB1, COQ7, COQ7-DT, COQ8A, CORO1B, CORO2A, COX16, COX18, COX20, COX7A2, COX8A, COXFA4, CPEB3, CPSF1, CRAMP1, CREB3L4, CRELD1, CRK, CRTC2, CSE1L-DT, CSPG5,
CSRNP2, CTNNAL1, CTNS, CTSA, CTSB, CTXN1, CUL9, CWC25, CWC27, CWF19L1, CXorf38, CYBA, CYC1, CYP2D6, CYTH2, DAB2IP, DAGLA, DAZAP2, DBIL5P, DBNDD2, DBNL, DBP, DCAKD, DCK, DCTN3,
DDAH2, DDIT3, DDRGK1, DDX24, DDX55, DDX56, DDX59, DEAF1, DENND6B, DERA, DGAT1, DGKH, DHCR7, DHPS, DHRS1, DHRS11, DHRS13, DMAC2, DMAP1, DMKN, DMPK, DNAAF5, DNAH2, DNAJA3, DNAJB14,
DNAJC11, DNMT3A, DONSON, DPCD, DPH7, DPM2, DPY19L2P3, DPY19L3, DPY19L3-DT, DPY19L4, DRC8, DRG2, DTD1, DZANK1, E2F6, EBF4, ECE1, EDEM1, EDN1, EEF1AKMT1, EFEMP2, EFNA4, EFNA4-EFNA3, EHMT1, EIF2D,
EIF3G, EIF5, EIPR1, ELK1, ELK4, ELL3, ELMO3, ELP1, ELP2, EMD, EML2, EMX1, ENSG00000100101, ENSG00000115239, ENSG00000141979, ENSG00000144455, ENSG00000164053, ENSG00000167807, ENSG00000181222, ENSG00000184414, ENSG00000198948, ENSG00000200084, ENSG00000203441, ENSG00000203761, ENSG00000205534,
ENSG00000215067, ENSG00000215154, ENSG00000223546, ENSG00000223799, ENSG00000224014, ENSG00000225138, ENSG00000225264, ENSG00000226200, ENSG00000226580, ENSG00000227775, ENSG00000229299, ENSG00000229388, ENSG00000231840, ENSG00000233170, ENSG00000233396, ENSG00000234771, ENSG00000235079, ENSG00000235159, ENSG00000236017, ENSG00000237054, ENSG00000237848, ENSG00000238045, ENSG00000242073, ENSG00000246250, ENSG00000246334,
ENSG00000248015, ENSG00000249673, ENSG00000251161, ENSG00000254678, ENSG00000254732, ENSG00000255045, ENSG00000256028, ENSG00000256100, ENSG00000256500, ENSG00000257489, ENSG00000257497, ENSG00000260213, ENSG00000260285, ENSG00000260729, ENSG00000260899, ENSG00000261002, ENSG00000261419, ENSG00000261832, ENSG00000262304, ENSG00000262660, ENSG00000262879, ENSG00000262903, ENSG00000263212, ENSG00000263585, ENSG00000263884,
ENSG00000264538, ENSG00000264668, ENSG00000267140, ENSG00000267321, ENSG00000267477, ENSG00000267552, ENSG00000267598, ENSG00000268061, ENSG00000268401, ENSG00000268750, ENSG00000269590, ENSG00000269968, ENSG00000270149, ENSG00000271040, ENSG00000271380, ENSG00000272162, ENSG00000272172, ENSG00000272459, ENSG00000273154, ENSG00000273432, ENSG00000275515, ENSG00000275645, ENSG00000277142, ENSG00000278922, ENSG00000279010,
ENSG00000279095, ENSG00000279443, ENSG00000279539, ENSG00000279605, ENSG00000279753, ENSG00000279865, ENSG00000279901, ENSG00000280163, ENSG00000280387, ENSG00000280416, ENSG00000280607, ENSG00000280734, ENSG00000281501, ENSG00000282682, ENSG00000282827, ENSG00000283515, ENTPD6, ENTREP3, EPCIP-AS1, EPHX1, EPN1, EPRS1, EPS15, ERCC2, ERCC5,
ESYT1, ETFDH, EVA1B, EXOSC6, EXOSC8, EXT2, F11R, FAAH, FAHD1, FAM131A, FAM133B, FAM149B1, FAM168B, FAM174C, FAM193B, FAM50A, FAM53B, FARP2, FBRS, FBXL5, FBXO16, FBXO4, FBXW5, FBXW9, FDX2,
FEM1A, FGFR4, FICD, FKBP2, FKRP, FOXA3, FOXM1, FOXP1, FPR1, FRMD5, FRS3, FTSJ3, FUZ, FZD6, G2E3, GALC, GARNL3, GAS2, GATA5, GATB, GATC, GBA1, GCLC, GDF9, GDI1,
GEMIN4, GEN1, GGN, GLCCI1, GLI1, GLMP, GLT8D1, GLUD1P3, GMCL1, GMEB2, GMPPB, GNAI2, GNPTG, GOLM2, GPAA1, GPBAR1, GPC4, GPHRB, GPI, GPR137B, GPR137C, GPR35, GPS2, GPX3, GRAMD2A,
GRHL1, GRWD1, GSK3A, GSTCD, GSTO2, GSTZ1, GTF2A2, GTF2H2C, GTF3C5, GTPBP4, GTSE1, GTSE1-DT, GZMM, H1-5, H2AC11, H2AC14, H2AC6, H2AC8, H2BC11, H2BC13, H2BC18, H2BC4, H2BC5, H3-3B, H3C7,
HAGH, HAX1, HCG25, HDDC3, HELQ, HEXA, HEXA-AS1, HEXD, HIRA, HIST2H2AA3, HIVEP1, HJURP, HMBS, HMCES, HMGB3P22, HMGXB3, HNRNPAB, HNRNPL, HOOK2, HSD11B1L, HSD17B8, HSPA6, HTT-AS, HUWE1, HYI,
HYI-AS1, HYPK, IARS2, IBA57, IBA57-DT, IFT122, IFT38, IFTAP, IGHMBP2, IKBIP, IKBKE, IL10RB, IL11RA, IL17RC, IMMP1L, IMPA1, IMPDH1, INO80C, INO80E, INPP5K, INPPL1, INTS10, INTS12, INTS4, IQANK1,
IRF7, IRF9, IRGQ, IZUMO1, JMJD4, JPT2, KANSL1L, KANSL3, KAZALD1, KCNC3, KCTD15, KCTD5, KDM1A, KDSR, KIF16B, KIFBP, KLHDC2, KLHDC9, KMT2D, KMT5A, KPTN, KRABD2, KRT15, KRTCAP3, KSR1,
LAMA5, LAMB2, LAMP1, LAMTOR1, LAMTOR3, LANCL2, LARGE2, LARS2, LBHD1, LENEP, LHX3, LIF, LIN37, LINC01465, LINC01730, LINC01775, LINC02453, LINC02809, LNPEP, LOC105369147, LOC105369167, LOC105371062, LOC105372430, LOC105372435, LOC105372480,
LOC115308161, LOC124900339, LOC124902280, LOC124902453, LOC124902769, LOC124903667, LOC124904642, LOC127814295, LRATD2, LRIG3, LRR1, LRRC1, LRRC14, LRRC46, LRRC7, LRRC73, LRRFIP2, LSM14B, LSM5, LSR, LTBP3, LTBP4, LTO1, LUC7L2, LZTR1,
MAD1L1, MADD, MAF1, MAML3, MAMSTR, MAN1A2, MAN2B1, MAP3K11, MAP4K2, MAPK1IP1L, MARVELD2, MAT2B, MAZ, MBD4, MDFI, MED26, MED29, MEMO1, METRN, METTL15, METTL2B, MGAT1, MICA, MICOS13, MINCR,
MIR1238, MIR130AHG, MIR141, MIR150, MIR200C, MIR200CHG, MIR3190, MIR3195, MIR4482, MIR4512, MIR4664, MIR4727, MIR5695, MIR9-1HG, MIRLET7I, MIS18A, MKKS, MLLT3, MLPH, MLX, MMP24OS, MNMIP1, MNT, MOB4, MORC2-AS1,
MORN1, MPHOSPH8, MPI, MPV17, MRI1, MRNIP, MRPL10, MRPL11, MRPL12, MRPL21, MRPL28, MRPL3, MRPL38, MRPL40, MRPL44, MRPL46, MRPL53, MRPS11, MRPS18C, MRPS26, MRPS27, MRPS31P5, MSLNL, MSMP, MTERF1,
MTERF4, MTFR1L, MTFR2, MTHFS, MTRF1L, MTSS2, MTX1, MUC1, MVP, MXD1, MXD3, MXI1, MXRA7, MYCBP2, MYCL, MYG1, MYL12A, MYL6, MYL6B-AS1, MYLK3, NAA10, NAA60, NAB2, NADSYN1, NAGPA,
NAGPA-AS1, NAP1L1, NAPRT, NCOA5, NDUFA6-DT, NDUFAF1, NDUFC1, NDUFV3, NECAB3, NECAP1, NECAP2, NECTIN2, NEIL1, NELFA, NEMP1, NEU1, NEURL2, NFATC2IP-AS1, NFATC3, NFATC4, NFIC, NHEJ1, NHSL3, NKAP, NME2,
NMT1, NOL12, NOL3, NOL4L, NOLC1, NOM1, NOP16, NOP2, NOP9, NOTUM, NOXO1, NPAS3, NPL, NPLOC4, NR2F1-AS1, NR2F2, NR4A1, NREP, NRG4, NRGN, NSFL1C, NSUN7, NUDT3, NUF2, NUMA1,
NUP210L, NUP85, OGFOD2, OGFOD3, ORAI3, OSGEP, OSGIN1, OTULINL, PA2G4, PACS2, PADI1, PAFAH1B2, PAIP1, PALLD, PAM, PAQR4, PAQR6, PARP12, PAWR, PAXBP1, PCDH9, PCED1A, PCGF5, PCK2, PCYT2,
PDAP1, PDE8A, PEX10, PFDN2, PFDN5, PGAM2, PGBD2, PGD, PHF1, PHF12, PHLDB1, PHLDB3, PHPT1, PHYHD1, PIGB, PIGBOS1, PIGM, PIGO, PIGQ, PIGV, PIK3R2, PIP4K2B, PIPOX, PKMYT1, PKN3,
PLAC9, PLCH1, PLEKHA8, PLEKHG4, PLK1, PLLP, PLS1, PLXNB1, PMF1, PMF1-BGLAP, PMM1, PNKP, PNMA1, POFUT3, POLD1, POLDIP3, POLG2, POLR2C, POLR2J4, POLR3F, POLR3K, POM121C, POMGNT2, POMT2, POMZP3,
POP5, PPFIA3, PPIL2, PPM1M, PPP1R13L, PPP1R15B, PPP1R37, PPP4C, PPP5D1P, PPP6C, PPP6R1, PRAF2, PRDM15, PRDX5, PRKACA, PRKAR1B, PRKAR2A, PRKAR2A-AS1, PRKCA, PRPF40A, PRPF40B, PRR7, PSEN1, PSMA7, PSMB4,
PSMC5, PSMD14, PSMD14-DT, PSMD6, PSTK, PSTPIP1, PTDSS2, PTEN, PTOV1, PTOV1-AS1, PUSL1, PYCARD-AS1, PYGO2, QARS1, RAB11A, RAB27A, RABGAP1, RABIF, RAE1, RAI14, RALGDS, RALGPS2, RANBP9, RAP2A, RAP2B,
RARA, RARS1, RASGEF1B, RASIP1, RASL11A, RB1, RB1-DT, RBM15B, RBM23, RBM28, RBM34, RBM42, RBM45, RBPJ, RCC1, RCL1, RDH13, RECQL4, RER1, REST, RFFL, RGL2, RGS5, RHOF, RHOT2,
RIN1, RING1, RIT1, RN7SKP175, RNA5S12, RNA5SP115, RNASEH2A, RNASEK, RNASEK-C17orf49, RNF114, RNF32, RNF32-DT, RNF40, RNU5A-1, RNU6-1, RNU6-1251P, RNU7-27P, RPL13, RPL36, RPL36AL, RPP30, RPS29, RPS5, RPS6, RPS6KL1,
RPS7, RPTOR, RPUSD4, RREB1, RRP15, RRP36, RRP7A, RRP7BP, RTBDN, RTN4RL2, SAC3D1, SAE1, SAMD8, SAP18, SART1, SCAMP1, SCO2, SCRIB, SCYL3, SDAD1P1, SDHAP4, SEC13, SEC1P, SEC24C, SEC31A,
SELENOH, SELENOO, SEMA3A, SEMA3B, SEMA6A, SEPHS1, SEPSECS, SEPTIN1, SERINC4, SESN2, SEZ6L2, SF3A3, SF3B6, SGMS1, SGSM3, SH3BGRL2, SH3BP2, SH3GL1, SHARPIN, SHPK, SHQ1, SIGIRR, SIN3A, SIPA1, SIPA1L3,
SIRAL1, SIX5, SKIL, SKP1, SLBP, SLC12A6, SLC1A5, SLC25A15, SLC25A22, SLC33A2, SLC35A3, SLC35A5, SLC35B1, SLC35B2, SLC35E3, SLC35F6, SLC39A2, SLC39A6, SLC4A11, SLC4A8, SLC4A8-AS1, SLC50A1, SLC67A2, SLC75A1, SLC9A2,
SLCO4A1, SLCO4A1-AS1, SLX4IP, SMARCD2, SMC6, SMG1P3, SMG8, SMIM26, SMTN, SMURF1, SMYD3, SNAP47, SNAPC5, SNHG33, SNORA14B, SNORC, SNRNP25, SNRNP48, SNRPC, SNRPE, SNTB2, SNX16, SNX19, SNX3, SOCS2,
SOCS4, SPACA6, SPAG4, SPCS2, SPEF1, SPRED2, SPRED3, SRCAP, SRCAP-AS1, SREBF2, SREK1IP1, SRM, SRRM5, SRRT, SRSF6, SS18L1, SSBP2, SSNA1, STEEP1, STRN4, STUB1, STX6, SUCLA2, SUCLA2-AS1, SUGT1P3,
SUMF2, SUMO2, SUPT20H, SUPT4H1, SUPV3L1, SUSD2, SUSD4, SYCE2, SYMPK, SYT7, SYTL1, TACC1, TACO1, TAF10, TAF12, TAF2, TAF4, TAFA2, TALDO1, TAMM41, TAOK2, TBC1D10A, TBX6, TCIRG1, TENT5A,
TES, TEX22, TEX38, TFAM, TFEB, THAP3, THBS3, THOC1, TIGD6, TIMM13, TJP3, TM2D2, TM2D3, TM9SF2, TMC4, TMEM144, TMEM147, TMEM147-AS1, TMEM14B, TMEM14B-DT, TMEM168, TMEM179B, TMEM182, TMEM191C, TMEM201,
TMEM242, TMEM267, TMEM268, TNFRSF10D, TNFRSF19, TNPO2, TOMM20, TOP3B, TOR4A, TP53BP2, TP53TG5, TPRN, TRABD, TRAPPC14, TRAPPC4, TRAPPC9, TRIAP1, TRIM11-AS1, TRIM47, TRIM65, TRIP11, TRIP6, TRMT112, TRMT61A, TRNAU1AP,
TSEN54, TSFM, TSN, TSPAN10, TSR3, TSTD1, TTC27, TTC33, TTLL3, TTYH1, TULP4, TUT7, TXN2, TXNDC15, TXNDC16, TYSND1, UBC, UBE2C, UBE2Z, UBE3C, UBL4A, UBR3, UBTF, UBXN2A, UCK1,
UHMK1, UNC119, UNC45A, UNC50, UNC93B1, UPK3B, UQCC3, UQCC4, USF1, USP15, USP19, USP3, VARS2, VCPKMT, VDAC2, VEZF1, VIRMA, VIRMA-DT, VPS11, VPS16, VPS39, VPS4A, VPS50, VRK3, WDHD1,
WDR4, WDR55, WDR5B, WDR5B-DT, WDR70, WDR73, WDR81, WDR83, WDR83OS, WDR87, WWOX, WWP1, XKR8, XRRA1, XTBD1, XXYLT1, XYLT2, YPEL4, ZAR1L, ZBED8L, ZBTB11, ZBTB4, ZBTB42, ZBTB45, ZC3H10,
ZC3H3, ZC3H4, ZDHHC2, ZFAND2B, ZFAS1, ZFP90, ZFTRAF1, ZGPAT, ZHX1, ZHX1-C8orf76, ZKSCAN3, ZMAT2, ZNF17, ZNF181, ZNF211, ZNF213, ZNF213-AS1, ZNF225, ZNF3, ZNF321P, ZNF410, ZNF462, ZNF473, ZNF510, ZNF513,
ZNF527, ZNF544, ZNF552, ZNF576, ZNF579, ZNF586, ZNF587, ZNF587B, ZNF606, ZNF606-AS1, ZNF607, ZNF609, ZNF615, ZNF623, ZNF653, ZNF692, ZNF696, ZNF764, ZNF768, ZNF77, ZNF8, ZNF8-DT, ZNF8-ERVK3-1, ZNF814, ZNF839,
ZNF875, ZNRF3-AS1, ZRSR2, ZSCAN16, ZSCAN16-AS1, ZSWIM8

Factor: FXR1 (FMR1 autosomal homolog 1)
